Organism: Rattus norvegicus
Source: Gene Ontology annotations
Aspect: biological process
Evidence codes: ISO sequence orthology

Genes annotated directly (2):
- Mkx (mohawk homeobox): acts upstream of or within, ISO
- Scx (scleraxis bHLH transcription factor): involved in, ISO

Further genes annotated to more specific terms (2):
Bmp4 Tnmd

GO term: tendon formation
The process that gives rise to a tendon. This process pertains to the initial formation of a tendon from unspecified parts.
Identifier: GO:0035992
Parent terms: is a anatomical structure formation involved in morphogenesis; part of tendon development
Child terms with annotated genes: tendon cell differentiation (4)
